Organism: Homo sapiens
Source: Probes & Drugs

Targets (84):
- CACNB2 (calcium voltage-gated channel auxiliary subunit beta 2): blocker; drug target
- ADRA2B (adrenoceptor alpha 2B): biochemical pActivity 5.21
- CACNA2D3 (calcium voltage-gated channel auxiliary subunit alpha2delta 3): blocker; drug target
- PTGS2 (prostaglandin-endoperoxide synthase 2): biochemical pActivity 4.67
- CACNA1B (calcium voltage-gated channel subunit alpha1 B): blocker; drug target
- CACNG6 (calcium voltage-gated channel auxiliary subunit gamma 6): blocker; drug target
- DRD3 (dopamine receptor D3): biochemical pActivity 5.58
- CACNA1E (calcium voltage-gated channel subunit alpha1 E): blocker; drug target
- KCNK2 (potassium two pore domain channel subfamily K member 2): cellular pActivity 5.39
- CHRM1 (cholinergic receptor muscarinic 1): biochemical pActivity 4.64
- CACNA1F (calcium voltage-gated channel subunit alpha1 F): cellular pActivity 6.0
- HTT (huntingtin): biochemical pActivity 4.55
- HTR2A (5-hydroxytryptamine receptor 2A): cellular pActivity 4.66
- RORC (RAR related orphan receptor C): biochemical pActivity 4.93
- SCN3A (sodium voltage-gated channel alpha subunit 3): biochemical pActivity 6.08
- CACNG3 (calcium voltage-gated channel auxiliary subunit gamma 3): blocker; drug target
- CALM1 (calmodulin 1): binding agent
- CYP2J2 (cytochrome P450 family 2 subfamily J member 2): biochemical pActivity 4.94
- CACNA1I (calcium voltage-gated channel subunit alpha1 I): blocker; drug target
- CACNB3 (calcium voltage-gated channel auxiliary subunit beta 3): blocker; drug target
- ADRA2C (adrenoceptor alpha 2C): biochemical pActivity 5.48
- SLC6A3 (solute carrier family 6 member 3): biochemical pActivity 4.79
- CHRM3 (cholinergic receptor muscarinic 3): biochemical pActivity 4.77
- KDM4E (lysine demethylase 4E): biochemical pActivity 4.85
- AMPC: biochemical pActivity 4.95
- CACNA2D4 (calcium voltage-gated channel auxiliary subunit alpha2delta 4): blocker; drug target
- LEF: cellular pActivity 5.32
- CALM2 (calmodulin 2): binding agent
- CACNG2 (calcium voltage-gated channel auxiliary subunit gamma 2): blocker; drug target
- PMP22 (peripheral myelin protein 22): biochemical pActivity 4.07
- CNR1 (cannabinoid receptor 1): biochemical pActivity 5.0
- SLC6A2 (solute carrier family 6 member 2): biochemical pActivity 4.68
- ADRA1A (adrenoceptor alpha 1A): biochemical pActivity 5.39; cellular pActivity 4.82
- SLC6A4 (solute carrier family 6 member 4): biochemical pActivity 4.88
- OPRM1 (opioid receptor mu 1): biochemical pActivity 4.77
- GHSR (growth hormone secretagogue receptor): biochemical pActivity 4.66
- MAPT (microtubule associated protein tau): biochemical pActivity 4.55
- PDE1A (phosphodiesterase 1A): inhibitor
- ADRB1 (adrenoceptor beta 1): biochemical pActivity 5.09
- SCN2A (sodium voltage-gated channel alpha subunit 2): biochemical pActivity 6.08
- ALDH1A1 (aldehyde dehydrogenase 1 family member A1): biochemical pActivity 4.4
- KMT2A (lysine methyltransferase 2A): biochemical pActivity 5.0
- CACNA1D (calcium voltage-gated channel subunit alpha1 D): cellular pActivity 6.0
- ADRB3 (adrenoceptor beta 3): biochemical pActivity 4.92
- NR1I2 (nuclear receptor subfamily 1 group I member 2): biochemical pActivity 5.23
- KCNQ1 (potassium voltage-gated channel subfamily Q member 1): inhibitor
- HRH1 (histamine receptor H1): biochemical pActivity 5.07
- TNNC1 (troponin C1, slow skeletal and cardiac type): other
- CACNA1S (calcium voltage-gated channel subunit alpha1 S): cellular pActivity 6.0
- CACNA1A (calcium voltage-gated channel subunit alpha1 A): blocker; drug target
- ATP1A1 (ATPase Na+/K+ transporting subunit alpha 1): inhibitor
- CACNA2D1 (calcium voltage-gated channel auxiliary subunit alpha2delta 1): blocker; drug target
- SCN1A (sodium voltage-gated channel alpha subunit 1): biochemical pActivity 6.08
- CACNG4 (calcium voltage-gated channel auxiliary subunit gamma 4): blocker; drug target
- CACNA2D2 (calcium voltage-gated channel auxiliary subunit alpha2delta 2): blocker; drug target
- PDE1B (phosphodiesterase 1B): inhibitor
- CACNB1 (calcium voltage-gated channel auxiliary subunit beta 1): blocker; drug target
- CACNG8 (calcium voltage-gated channel auxiliary subunit gamma 8): blocker; drug target
- CYP3A4 (cytochrome P450 family 3 subfamily A member 4): biochemical pActivity 4.62
- CACNA1G (calcium voltage-gated channel subunit alpha1 G): blocker; drug target
- CACNG7 (calcium voltage-gated channel auxiliary subunit gamma 7): blocker; drug target
- MEN1 (menin 1): biochemical pActivity 5.0
- CYP2C9 (cytochrome P450 family 2 subfamily C member 9): biochemical pActivity 5.37
- ADORA3 (adenosine A3 receptor): biochemical pActivity 4.88
- SCN5A (sodium voltage-gated channel alpha subunit 5): biochemical pActivity 5.43; cellular pActivity 5.56
- KCNH2 (potassium voltage-gated channel subfamily H member 2): inhibitor; biochemical pActivity 6.48; cellular pActivity 6.35
- CACNA1H (calcium voltage-gated channel subunit alpha1 H): blocker; drug target
- MLNR (motilin receptor): biochemical pActivity 4.69
- KCNQ4 (potassium voltage-gated channel subfamily Q member 4): blocker; biochemical pActivity 5.0
- NPSR1 (neuropeptide S receptor 1): biochemical pActivity 5.0
- HTR2B (5-hydroxytryptamine receptor 2B): cellular pActivity 4.55
- CACNG5 (calcium voltage-gated channel auxiliary subunit gamma 5): blocker; drug target
- CACNB4 (calcium voltage-gated channel auxiliary subunit beta 4): blocker; drug target
- CACNG1 (calcium voltage-gated channel auxiliary subunit gamma 1): blocker; drug target
- CCKAR (cholecystokinin A receptor): biochemical pActivity 4.63
- CALM3 (calmodulin 3): binding agent
- MC4R (melanocortin 4 receptor): biochemical pActivity 4.81
- KCNT1 (potassium sodium-activated channel subfamily T member 1): blocker; biochemical pActivity 5.5; cellular pActivity 4.79
- OPRK1 (opioid receptor kappa 1): biochemical pActivity 5.64
- CACNA1C (calcium voltage-gated channel subunit alpha1 C): biochemical pActivity 6.44; cellular pActivity 5.85
- DRD2 (dopamine receptor D2): biochemical pActivity 4.89
- MC3R (melanocortin 3 receptor): biochemical pActivity 4.9
- LMNA (lamin A/C): biochemical pActivity 5.95
- CYP2C19 (cytochrome P450 family 2 subfamily C member 19): biochemical pActivity 4.49

Compound: BEPRIDIL
